Organism: Homo sapiens
Source: miEAA, miRWalk GO mature

microRNAs (22):
hsa-miR-124-3p hsa-miR-181a-5p hsa-miR-335-5p hsa-miR-484 hsa-miR-128-3p hsa-miR-449c-5p hsa-miR-30a-5p hsa-miR-99b-5p hsa-miR-125b-5p hsa-miR-326 hsa-miR-92b-3p hsa-miR-92a-3p hsa-miR-15a-5p hsa-miR-10a-5p hsa-miR-10b-5p hsa-miR-2116-3p hsa-miR-146b-5p hsa-miR-331-3p hsa-miR-132-3p hsa-miR-615-3p hsa-miR-19b-3p hsa-miR-125a-5p

microRNA set: GO0036149 phosphatidylinositol acyl chain remodeling
